Gene list: Childhood Pre-B Acute Lymphoblastic Leukemia
Species: Homo sapiens
Database: Enrichr library DisGeNET
Set type: genes associated with a disease
Resource: https://www.disgenet.org

Genes (11):
LINC01194 PBX1 TPBG FLT3 CD6 RUNX1 CDKN1B ACD MECOM ETV6 RUNX1T1
